oxidized purine nucleobase lesion DNA N-glycosylase activity
Rattus norvegicus, Gene Ontology annotations

Catalysis of the removal of oxidized purine bases by cleaving the N-C1' glycosidic bond between the oxidized purine and the deoxyribose sugar. The reaction involves the formation of a covalent enzyme-substrate intermediate. Release of the enzyme and free base by a beta-elimination or a beta, gamma-elimination mechanism results in the cleavage of the DNA backbone 3' of the apurinic (AP) site.

Identifier: GO:0008534
Synonyms: oxidized purine base lesion DNA N-glycosylase activity
Parent terms: is a oxidized base lesion DNA N-glycosylase activity
Child terms with annotated genes: 8-oxo-7,8-dihydroguanine DNA N-glycosylase activity (2)
Aspect: molecular function
Evidence codes: IDA direct assay; IEA electronic annotation; ISO sequence orthology

Genes annotated directly (1):
- Ogg1 (8-oxoguanine DNA glycosylase): enables, IDA PMID:9801319; IEA; ISO

Further genes annotated to more specific terms (1):
- Mutyh (mutY DNA glycosylase)
